# proteasome localization

Organism: Dictyostelium discoideum
Source: Gene Ontology annotations
Aspect: biological process
Evidence codes: IBA biological aspect of ancestor; IEA electronic annotation

Any process in which the proteasome is transported to, or maintained in, a specific location.

Genes annotated directly (1):
- DDB_G0277787 (hypothetical protein): involved in, IEA; IBA

Identifier: GO:0031144
Synonyms: establishment and maintenance of proteasome localization; proteasome localisation
Parent terms: is a protein-containing complex localization
